Glucose 6-phosphatases, catalytic (G6PC)
Homo sapiens, HGNC gene groups

Glucose 6-phosphatase ( EC 3.1.3.9, G6Pase) is an enzyme that hydrolyzes glucose-6-phosphate, resulting in the creation of a phosphate group and free glucose. Glucose is then exported from the cell via glucose transporter membrane proteins. This catalysis completes the final step in gluconeogenesis and glycogenolysis and therefore plays a key role in the homeostatic regulation of blood glucose levels.   G6Pase is a complex of multiple component proteins, including transporters for G6P, glucose, and phosphate. The main phosphatase function is performed by the G6Pase catalytic subunit.

Identifier: HGNC group 1074
Parent terms: subgroup of Sugar phosphatases

Members (3):
- G6PC2 (glucose-6-phosphatase catalytic subunit 2)
- G6PC1 (glucose-6-phosphatase catalytic subunit 1)
- G6PC3 (glucose-6-phosphatase catalytic subunit 3)
